Organism: Danio rerio
Source: Gene Ontology annotations
Aspect: cellular component
Evidence codes: IBA biological aspect of ancestor; ISS sequence or structural similarity

Genes annotated directly (4):
- litaf (lipopolysaccharide induced TNF factor): located in, ISS
- prmt8b (protein arginine methyltransferase 8b): located in, ISS
- rgs8 (regulator of G protein signaling 8): is active in, IBA | located in, ISS
- stac3 (SH3 and cysteine rich domain 3): is active in, IBA | located in, ISS

Genes annotated directly: is active in, IBA (16):
ajap1, chmp4ba, chmp4bb, chmp7, ptpn3, ptpn4b, rgs1, rgs17, rgs18, rgs19, rgs2, samd12, si:ch211-196h16.12, stac, traf5, traf6

Further genes annotated to more specific terms (28):
gna12b, gna14a, gngt2b, gnal2, gng10, gna15.3, gng12b, gng12a, gnb5b, si:dkey-204f11.64, gnb4b, gnat2, gnaz, gnas, gna15.4, gnaq, gng4, gna11a, gna15.2, gnb3a, gna15.1, gng14, gnb1a, gnb2, gngt1,
gnb5a, si:ch211-286b5.5, gna11b

GO term: cytoplasmic side of plasma membrane
The leaflet of the plasma membrane that faces the cytoplasm, including any protein embedded in, attached to, or peripherally associated with it.
Identifier: GO:0009898
Synonyms: internal leaflet of plasma membrane; internal side of plasma membrane
Parent terms: is a cytoplasmic side of membrane; part of plasma membrane
Child terms with annotated genes: extrinsic component of cytoplasmic side of plasma membrane (28)
